# CREM (part 1 of 2)

Organism: Homo sapiens
Source: Harmonizome dataset ChEA Transcription Factor Targets
Set type: transcription factor
Association: target gene-transcription factor associations from low-throughput or high-throughput transcription factor functional studies
Measurement: association by data aggregation

cAMP responsive element modulator. This gene encodes a bZIP transcription factor that binds to the cAMP responsive element found in many viral and cellular promoters. It is an important component of cAMP-mediated signal transduction during the spermatogenetic cycle, as well as other complex processes. Alternative promoter and translation initiation site usage allows this gene to exert spatial and temporal specificity to cAMP responsiveness. Multiple alternatively spliced transcript variants encoding several different isoforms have been found for this gene, with some of them functioning as activators and some as repressors of transcription. [provided by RefSeq, Jul 2008] (NCBI Entrez Gene Database, 1390)

Genes (5601):
GTF3C2, CAP1, PURB, UBE2T, ERCC5, SLC16A12, GK, FAM234A, MITD1, HDGFL2, TSGA10, VARS2, PCYT1A, RRBP1, HAPSTR1, SPRY1, LTB, ATXN2L, PIP5K1C, DDX39B, GCC1, ARMH1, AKIRIN2, AGBL3, CLTA,
KATNA1, MGA, RNF115, MLEC, LRRC47, RING1, NIPBL, OGFOD2, OXA1L, CPEB3, FBXO31, XRCC1, GPR153, LSM14A, KDM5B, CHKA, CCDC117, GTF2A1, PIGX, HDHD2, ARIH1, METTL26, OAT, DNAJB1, CCDC138,
WIPI2, GSK3B, CDK4, SMARCE1, PCDHGA12, PSKH1, GPRC5B, ANKRD54, CLIC4, BCL7B, NUP133, PAN3, MRPL15, MYORG, CABLES1, SMAD5, FAM149B1, EDEM3, DSCAM, NFAT5, PPP1R12C, KDM1A, PRRC2A, GTF2E2, CDK10,
NUP42, RPP38, NARS2, TANK, ARHGDIA, ATXN3, KLHL17, CCDC25, MAP3K14, ORMDL2, CAPN11, DDX39A, KCNA7, PPP1R37, CAPN7, USH2A, TBCEL, PELO, ELF2, FAM169BP, FAF1, NEK2, HOXD8, CENPS, PER3,
PICK1, MTCH2, SSR3, OTUD4, CCSAP, ALG8, ANAPC16, HOXD3, ADAT3, OTUD5, CLIP2, CASD1, ZZZ3, SRRM2, SIX5, BAG3, MED19, RPS18, SPTBN4, TEF, TRIB1, REST, EIF3A, B3GALT5, DOP1A,
OSBPL9, LPGAT1, GSR, CTNNAL1, EIF4B, ATP6V1F, CCND3, MAT2A, DNM2, BRF1, CLDN23, SLC30A9, SOCS5, PPP6R3, PFN1, EBNA1BP2, CAND1, LETMD1, POLD3, GPX4, EYA3, LRATD1, ADCY2, DNAJC13, PTCD1,
CLPP, NDUFAF4, ZNF438, DYNLL2, ZDHHC1, NPLOC4, FAM135A, MTMR4, FAM117B, PMM1, WDHD1, NKRF, MRPL12, PIK3IP1, NCOA2, MRPL39, NFIA, EP300, MICALL1, H2BC1, RNF138, ING5, SLC26A2, EIF5A2, SPART,
SEC23A, NFYB, PACSIN2, ATG4C, HACD3, SMARCD2, VPS37B, ZW10, CCDC184, SORT1, LRCH4, CASP9, CCT4, ARPP19, DOCK4, NBN, SLC9A8, ATXN7, POLK, MRPS18B, UFD1, STXBP1, ERF, C1orf35, ST6GALNAC2,
PAIP1, STX5, MEPCE, TRPC1, GKAP1, SDK2, SPMIP4, GCA, TPGS1, CHLSN, DNAJC11, MAP2K7, SAMD10, TXNRD3, TM9SF4, KBTBD2, NOL10, SPATA6, THADA, IP6K1, FBXL17, MIF, SACK1H, TXNDC16, RABL2A,
ZNF471, RFX4, BPNT2, PCDHB12, CTNNBIP1, RNF10, GALNTL5, TMEM260, EIF4G1, RALGAPA2, NXF2, SON, CTR9, DHX36, UNC50, GPR135, MPHOSPH8, RAB33B, RIBC1, ZNF384, GSTO2, PIGM, DAZL, RAD21, ZMIZ2,
PICALM, ETV5, BSG, PPP6R2, HLA-DQB1, WWOX, PPP1R13B, DCUN1D3, JUND, DIAPH1, YPEL5, MED29, BRD8, DDA1, DCAF1, FCHSD2, GBF1, APOO, CEP120, SCLT1, MTMR6, CLPTM1, RAD18, CHEK1, TPM3,
SYNE2, HIF1A, RBM15B, LRRC20, PIGA, RCCD1, CDC42, ADAM15, UTP4, CFL2, ADNP, MOV10L1, TCF3, MAPK10, RBM27, NELL2, PTPN4, TPST2, PTPMT1, FECH, SFXN3, WDR37, PLCXD1, PSD2, CWF19L1,
BCDIN3D, RAB5IF, CSTF2, RNPS1, IFT52, RRAGA, ZCCHC3, RANBP6, CTNND2, QARS, SLC25A21, PHYHIPL, RALGAPB, MTA3, RIMBP2, MINK1, FOS, FOXJ3, RANBP17, CPLX1, RAB23, ARHGAP17, AKAP1, EIF3C, IFT38,
PNPLA8, SNRPF, NAGPA, SCRIB, SSTR2, SERTAD2, TAF7, THRAP3, RBM18, SEC63, VMAC, CACNG4, MIX23, CCNT2, KAT5, EXD1, DTL, TBC1D14, SENP8, SMO, TVP23B, BTBD2, OPN3, PTBP3, TYW2,
FNBP4, MACIR, VHL, LIAS, EIF3I, TUSC1, TESMIN, PCYT2, GYS1, RAMAC, PPP3R1, LSM4, LETM2, DNAL4, KLHDC4, DYRK3, RIC1, ATP5MC1, GRK6, PSD, METAP2, HEY1, KIAA0319L, SND1, MRPL14,
PRKRIP1, BUB1, NAA80, SLX9, ZNF558, PSAT1, MYLIP, KDM5A, RPS4Y2, NUDT2, TSLIG3C, ZCCHC2, BBLN, DNAJC5, PTPN9, TIMM13, JPT2, EEF1G, GEM, TC2N, EGR4, RUNDC1, ABHD17A, GRIN1, TBP,
RC3H2, YIF1A, KLF6, ST3GAL5, ARRDC2, NEMP1, SYNGR3, EIF3K, SMARCA5, STARD7, RPL31, TARDBP, HEXIM1, ADSL, BAG5, SNX4, ZNF706, ACIN1, AP2A1, APH1B, TMEM97, KDM4B, MMACHC, HECTD2, ANO10,
GALNT7, DPY19L4, UBE2J1, EDRF1, GPS2, TUBA1B, SLC25A32, EFTUD2, SOCS1, CTDSP2, AZIN2, GRM7, DACT3, STK32C, ZC3H4, HDAC1, MAPK1IP1L, ABHD17B, MDH1, PITPNB, ZDHHC5, FNDC3A, ARFGAP2, CLINT1, COPB2,
ZNF668, SDHA, HSPA2, CEP250, MYCBP2, SCN8A, EIF4A2, CRIPT, SULT2B1, CAMSAP1, FBXW2, MOB3B, GABPB1, NPM3, AHR, TNIP2, CCPG1, WDR91, NDUFB10, PRPF38B, WDR77, CNBP, FBXO9, RBM48, BMF,
MIPOL1, RTN1, SLC35E2B, POLR3H, REL, SLC35F5, EIF3H, PGM2L1, NRAS, ARL5B, MOB2, PLAGL2, C18orf32, NDUFV1, DOK1, WDR90, CHERP, DAP, POC1A, TEX35, CHD1, ZNF184, TLE1, MFSD12, ME2,
BSDC1, ME1, CBFB, KPNA2, NFE2L1, ELAPOR1, ADRB1, IL17D, PDIK1L, DLST, YRDC, ZNF711, MAPRE1, SPTBN1, EEIG1, PRPF39, TXNDC17, TECR, DHX33, VPS9D1, PTH2, ING4, APRT, YARS1, SPSB2,
STIP1, MCM4, SALL2, PLPP6, ARHGAP1, GPAT3, CCDC169, QTGAL, TOMM70, DIS3L, YDJC, U2AF2, ACTRT3, G2E3, KLHL18, FBH1, ATAT1, UPF3A, BBIP1, STK39, MAP2K3, EPHA4, H3-3A, GPSM3, C12orf57,
VPS13A, PTMS, KLHDC2, ZNF207, ACTB, SH2B3, FZR1, P2RX2, KXD1, OCEL1, VCPIP1, VPS37A, TERF2, CCT2, SYPL1, MAP3K10, PIK3R2, RC3H1, CDK5, HS6ST3, SYCP2, FOXRED1, LRRC8C, QRICH1, DLD,
CACNA1C, PAFAH1B1, MALT1, NRBP1, CCT5, NXF1, SIN3A, GRB2, BEND3, FAHD2A, TMEM263, NAA50, SLC39A8, UBQLN4, FBXO47, TYW1, NUDT21, SNRPB2, PITX2, VASH2, NCOA7, GJD3, SDHAF3, TMEM8B, CELF6,
UBE2C, DAZAP1, B4GALT5, CNNM4, NDUFV2, SYT14, STAU1, SH3BP5L, SLC45A1, SNX3, SCMH1, GNB5, FLCN, SPPL3, AMFR, SCG2, HPS5, ZMAT2, CIT, MAPKAPK2, TMEM184B, AEBP2, PPIP5K2, CHD3, SLC29A1,
ZNF628, MAP9, TAF15, FSTL3, SHB, FKBP4, MXI1, CAMK1D, ERI1, PALS2, KAT6B, UTP3, BYSL, PRKCZ, BTBD9, USP36, POLR3D, MYH10, LAMP1, C1D, ELOVL2, JAK1, SCAF8, SIAH2, REXO2,
H4C3, INTS11, MANBAL, NAA30, CD47, TMEM14C, LRRC3, CRTC1, PAFAH1B2, TBC1D2, SH2B1, SMU1, ZFR, QTRT2, PWP2, PAWR, EGR1, RIMOC1, BAZ1B, RABEPK, CDC5L, RPTOR, MMAA, SUDS3, DAB2,
DDX50, SCYL2, NIPSNAP3A, SMARCC1, MOV10, PTBP2, NDST2, N4BP2, VGF, LNPK, COP1, MAP1B, UCK1, ELOVL5, PPP2R1A, HSPA9, PRKAR2A, PRPF6, MAN2A1, YEATS4, MIDN, SPAG6, POLR3E, TIMM50, WDR27,
SF3B5, SURF4, SUN2, ZNF106, IRX5, TMEM198, PLA2G6, PPP3CC, RAB11A, FXR1, ADIPOR1, PTPN13, DENND6B, HDAC11, SERF2, KLHL27, ANAPC2, SRRM1, EXOSC9, MRPL54, NCK1, NPHP1, TBC1D23, ID2, RCC2,
RFX8, PAM16, CACUL1, PITHD1, ZMYND8, NSG1, CNOT11, RNF44, TRIM27, CMC1, GSTCD, ERBIN, SMURF1, ATP6V1B2, RBM14, SIRAL1, LDAH, WDR89, MRPL41, SLC12A7, SLC25A38, RPS3A, MORC3, FBXL13, SLC43A2,
FANCI, LRBA, ARPC1B, FBXW9, WRN, FRYL, SPRYD3, ENTREP2, PPP1R18, SLC25A39, NAA40, LRWD1, SRP19, ACTR3B, PIGQ, AKT2, TMEM74B, FDXR, RBM28, PLEKHH2, CACTIN, ZBTB38, TBC1D20, SMAP1, YOD1,
DYNC1H1, LMBR1L, SDAD1, KIF22, GIPC2, ALPI, MLLT3, EVI5, CDK17, PDXDC1, WDR36, CLK4, TTBK2, KTI12, GTF2A2, NOL4L, AVL9, ARHGAP33, TJP2, ATP9B, RAB39A, STK38L, NKX6-1, CACYBP, DCTN2,
RIPK4, RNF4, UBE2H, BRCA2, TEX44, CYRIB, NR4A1, AKNA, ADAT2, KYAT1, H4C1, EIF3J, DNAJB11, WDR26, KANK1, PSMB2, RUNDC3B, NECTIN1, ATXN7L2, IDH3B, MRM3, CDYL, ITFG2, SLC33A1, NCK2,
PA2G4, PKM, PDLIM1, FOXO6, HNRNPA3, MYCBPAP, ERI3, KCMF1, ITGB3BP, PIKFYVE, TMEM230, PPM1A, SMDT1, LRRC41, ATM, NUP98, CAB39, TBC1D5, OSER1, CEP76, WDR75, ZNF410, THOC3, CDC42BPB, STX6,
SOX30, GDPGP1, YTHDF2, ADNP2, TOM1, SPATA33, SUCO, PTTG1IP, AHSA2P, HERPUD2, BOLL, TMEM243, ARMC6, TFB1M, CEP70, PLEKHM1, MARCHF8, AFF4, SEC31A, IFT81, GTF2F2, PACS1, MRPL37, TMED10, KCTD6,
C16orf46, ATG5, ZNHIT2, RXYLT1, ZBTB24, TP53BP1, FHAD1, RCOR3, CSNK1G2, DIS3, EPB41L5, ATAD2, CIRBP, ANKRD44, ZNF622, GUK1, PIP4P1, DNAAF9, PHF20L1, OTULIN, SF3B4, ARF1, RPS6KB2, MORN3, UBE2E2,
DPP10, SLC35E1, BLOC1S4, SUPV3L1, EPC2, SPPL2B, TOMM22, TMSB10, RPL21, EID2, APPL1, NGRN, F2RL1, PTPN1, SLC36A4, NEUROG1, TRABD, MTHFR, APLF, UTP15, IGF2BP2, EPS15L1, CHSY1, OAZ2, DNAH2,
ZNF395, MZF1, CCDC91, HACD2, RAB10, MAPK8IP1, UBE2K, FOXG1, RPL36, KLHL26, CDKN2A, HTT, CAMLG, ACSS2, GTF3C4, REV1, IRS2, PMPCA, KICS2, ARHGEF7, ZNF560, SUCLA2, SC5D, CTBP1, PTDSS2,
ANKLE2, DYNLT2B, ZDHHC4, HOOK2, DDX10, HSP90AB1, RUNDC3A, NT5DC1, ABTB1, RGS12, CARD19, EIF4H, RHOU, SAP30BP, FDX1, TBC1D22A, TRAK2, EIF4E, PLXNA1, DMAP1, SLC25A51, BRDT, NTAN1, ANKRD33B, GK5,
ILF3, RBM12, BANP, SLC25A40, AK8, MTR, NPR1, EEF1AKMT1, TCF20, MARCHF6, GOLGA8A, ZBTB7A, PWP1, SNF8, RAB8A, COX7A2L, SNAPC2, PDE12, EPCAM, SNRNP25, KDM3B, ZC3H10, IRAK1BP1, FEZ2, PDLIM3,
DLK1, SLC39A10, TSC22D1, WASL, ACSL6, ZC3H6, EEF2, FKBP7, COX7A2, WDR70, PCGF5, LLPH, WWC2, TP53INP1, CMTR2, RPRD2, NAA35, SLC30A1, MAP7D1, PLXND1, OSBP, DDX46, SLC1A5, GAR1, WNK1,
EIF1, DMTN, GPATCH8, ANKZF1, EIF2AK3, TMEM42, STUB1, RANBP9, POLR2E, CYB5D2, CLK2, NOLC1, HYDIN, DOP1B, ZNF22, ACSL3, POLR2C, PELI1, CBLL1, UBE2D3, RNF114, NCAPD2, ZNF316, P3H1, CENPP,
MAGED1, SINHCAF, CD164, CSNK1G3, METTL23, MTPN, VDAC3, PPP2CB, RNU7-1, SRSF7, PURA, SLC25A33, PGBD5, FKBP1A, RAI14, ARAP2, LYSMD3, FSCN1, BCL7A, LRP12, RAB2B, PRR14, KCNC1, C9orf50, AKAP12,
ABHD17C, BORA, EFNB2, USP33, SNN, SCAF1, SRD5A3, CALR, PCNX3, CCDC34, ABCC1, RPL5, ZNF639, RNF13, SERINC3, FAM32A, PLK3, MACROD2, ALDOA, C11orf96, SMC6, GAS2L1, SLAIN2, PRXL2C, XPNPEP3,
CCNT1, MRPL4, APMAP, FRAT1, ZNF597, SACK1G, PABIR1, SEC24B, MXD3, AMZ2, SPPL2C, EMG1, PSMD12, POLR3K, NCOR1, RBPJ, TBC1D1, WDR4, AFG1L, C20orf173, INPP1, CHMP1B, CORO7, RNF41, POR,
TRMT44, WDR1, SEC23B, IQCK, SENP6, CCDC158, MBOAT2, RNF126, CDYL2, TPD52L2, PYGO2, ICA1, GLG1, RIF1, MCM5, LPCAT3, COPS8, RBBP6, RPRML, TRAPPC12, SPTY2D1, CCER1, DDX6, VPS33A, HDHD5,
ETNK2, NME8, CDC34, DCAF8, BCO1, GSS, LCLAT1, GEMIN6, WARS2, SPATA20, SLC17A7, JAG2, BUD23, MEAF6, TNPO1, MLF2, SSRP1, CBX1, COX8A, ATP5MJ, DUSP18, BRIX1, TMEM64, TBC1D15, WHRN,
SRP14, CYTH2, GET4, CALM1, PSMB3, TMTC4, ZNF18, NUDT9, SPATA17, SRSF10, AGAP3, ABHD16A, PJA1, LRRC58, SGPP2, HMOX2, MIEN1, COMMD3, FN1, PMAIP1, NCOA5, FOXD4, CACNA1H, KCNG3, PRKN,
SLC25A41, ATF6B, CAPN10, DYRK1A, USP47, EEF1D, RELT, PPHLN1, UHRF1, BECN1, MAEA, PFKFB2, TM9SF2, WDR45B, KLF13, SLC27A1, MAN1A2, ISL2, FDX2, LOC100505478, RAB8B, HMGN2, PPME1, DTNBP1, NDUFA10,
TNPO3, RXFP2, TCFL5, TRAPPC6A, ACTR1A, AMD1, ACR, CHD5, ZNF676, NKX2-4, MRTFB, HIVEP1, ARL2, HDHD3, SLC5A3, CNOT1, ATPAF2, ANKHD1, ACER3, SETX, FHIP1B, CHMP4B, COPB1, UBE2S, PARP12,
GOLGA1, CEP68, RMND5A, RASGEF1B, GASK1A, FAM168B, PDHB, HSDL1, TTLL11, POU4F1, SQSTM1, ZC3HAV1, CLDN14, GOLGA2, XPO6, CHPT1, PPP1CB, XRCC6, SEMA4G, TMEM222, INIP, CEBPG, MAST2, PHOSPHO2, DACT2,
ERC1, BAG4, CFAP263, COPRS, TBC1D32, SF3B1, YPEL1, SERTAD1, FAM13B, UBE2J2, FBXO11, MAFG, USP53, UQCRFS1, HEATR3, ERH, MEIOB, ARFGEF2, ATP8A1, SLF2, WASF1, FUS, MLYCD, SAXO1, SLC25A35,
ZWINT, THAP7, BMI1, CCNG2, HECTD1, UBE2E1, MTFR1, HRAS, CELF2, E4F1, HMGB1, CREB3L2, TMEM120B, CSNK1G1, BTBD7, RCHY1, CRAT, FLYWCH1, ERCC6, COX4I1, ERLIN1, GMFB, LAMC3, ENTPD5, NRXN1,
CROCC, PPP4R3B, MAPKAPK5, RPA2, POLB, PDCD4, TFAP2A, CCIN, PLRG1, ATG3, ANKRD17, TBC1D13, NDUFS3, SGK3, PCMTD1, CDKN2B, JUP, GIT1, ABI2, CSTF3, HARBI1, SET, PRKX, UBB, ZFP36,
FMNL3, NAT10, PIK3C2A, STXBP2, PTPRU, PKD1, SPATA1, TOP1, SRSF5, SNORA65, LNPEP, COG8, SNCAIP, ELF1, FARSB, DNTTIP2, PLXNB2, MARS1, CXXC5, SAXO2, CACNB1, NUP35, SESN2, ABL1, IFT88,
ARTN, PTCD2, GSTM5, DGKZ, ENDOV, UCHL5, SLC35B3, SUMO1, POM121L2, GPR156, ASF1A, LRRC8B, C15orf61, CCDC171, UBE2N, FBXO44, ATXN7L3, AGPS, RAI1, FAM209B, GPCPD1, PCDH10, CLPTM1L, DYNC1LI2, CTTNBP2NL,
SEC22A, PLEKHJ1, ZNF367, NDUFA7, KIF11, H4C8, S1PR4, PIGG, PLEKHB2, KIF23, SRSF9, WASF3, HNRNPR, MAK, RTN4RL2, PAIP2, AARS1, TBC1D24, ADAR, COG6, MCFD2, HYCC1, ZNF653, PINK1, VDR,
RNF130, TTPAL, ENTPD4, TOPBP1, GSTT2, PLD3, AGO3, CDR2, GPBP1L1, CDKN3, MDH2, RBM3, SNRPD3, LUZP1, IGF2BP3, CETN3, AP5M1, KIF21B, ATP13A3, QKI, RANGAP1, UFC1, KIAA1143, DCAF10, RUMY1,
FSD1L, NBEAL1, GABARAPL1, METTL9, NKAIN1, ZC3H15, PHLPP2, RBM33, BRMS1, CREBRF, MARCHF10, KAT8, MYOF, GOLPH3, SPATA3, DEDD2, UBTD2, ZNF335, GPR62, AMBRA1, ZFYVE27, PPP1CC, CYB5B, HINFP, CYP24A1,
ARHGAP28, NRXN2, PROCA1, OTUD6B, HNRNPD, EDEM1, CEBPZ, TRIM44, CDKN1C, EARS2, USP6NL, H3-3B, LRRD1, EIF1AX, ATL2, RPRD1B, SLC39A6, MAPK1, TRIM17, ZNF428, PDE6D, RPS27, FILIP1L, ACOX3, STXBP3,
DR1, SIN3B, SRXN1, DRG1, SPTLC1, CCNB2, CUL3, PPP1R11, NEURL1, ESCO1, CBL, LAS1L, DEF6, ARGLU1, HILPDA, FBXW11, PFAS, BAZ2A, GOSR2, AFTPH, CUL1, PRKAB2, ABCF1, RAN, SOD2,
ZBTB17, N4BP1, ISCU, LRRC59, PLK4, GRWD1, DUSP28, KATNAL1, EIF5A, ARID1A, MED9, SEMA4C, HHAT, ACE, PLXNC1, ISY1, FASTKD2, SGF29, RPS6KA1, SERTAD3, ACTR1B, SRSF6, MROH7, TJAP1, QNG1,
FMR1, RHOA, EXOSC7, SP9, USP44, RASEF, NF2, SF1, TACC1, GXYLT1, RAB6A, MIER1, TOR1AIP2, B4GALNT2, DMAC2L, GPR84, NAMPT, BRD4, DNAJC16, GALC, ADPRS, MBD2, MALAT1, RAP2A, TMEM214,
PIGS, SNRNP70, RABIF, UNC13A, C11orf24, RRP9, MCMBP, KIF17, PCF11, PKN3, USP25, REXO1, CENPW, SLC41A3, ADIPOR2, PARK7, CCNE1, UBL3, MYO10, CYTH1, ZC3H18, KLHDC3, LONP1, HBP1, SLC20A1,
PHF20, HNRNPAB, GARIN2, HACL2, FYCO1, NEU1, TWSG1, YWHAE, ZNF91, PCNT, GUF1, GNL1, SMIM7, PARP6, ESS2, GSE1, RBM22, RACGAP1, FNBP1L, RPS11, TRIP11, MORF4L2, MIB1, ZMPSTE24, FAM174A,
TTC19, STK31, C1orf74, WBP11, UBE2F, TFB2M, CMAS, BICC1, KIAA0232, TSPYL5, ELMOD2, CFAP20, UBAC1, FAT1, SAP130, ORAI1, FAM20B, U2AF1L4, SPINDOC, DCLRE1B, CDC42SE2, TUSC3, FANCC, SPAG17, LRFN4,
SNX20, HSF2, SFT2D1, EED, MYB, TMUB2, OPA3, BAMBI, PMEPA1, DRAP1, EZH1, OSBPL2, COQ10B, RNF220, CASP2, DDX20, ICA1L, PRMT1, ASNS, PNN, ROGDI, IL3RA, TMEM151A, PPARA, ZNRF1,
NR6A1, ARHGEF11, SELENOK, GSPT1, GRSF1, ERGIC2, TMEM217, RSF1, STOM, ACAT1, VMA22, NECTIN2, PRKCI, ATP2C1, RPL13A, IL6ST, INPP4A, ETF1, GLYCTK, LZTS2, NUDT15, TPGS2, ANKRD9, LHX5, CABIN1,
UST, NSD2, TSG101, ZNF672, CSNK1D, KANSL2, CHMP7, HERPUD1, PRMT9, TBR1, HTRA2, IST1, LMBRD1, NUP153, DNAJC7, TSSC4, GABARAP, ATF2, CLTB, GATD1, LARP4, MEMO1, H2AJ, CBFA2T3, NEO1,
UBE4A, SLC25A46, CHORDC1, TIGD2, KLHDC10, PPIF, PHLPP1, CNN1, RAF1, RNF216, NDUFC1, KLC1, SS18L2, GABARAPL2, G3BP1, CCT8, ACOT7, ARFGAP3, AP3M2, FHIP2A, FBXO28, TAF12, PPM1D, ZNF426, CEP41,
SPATA2, DMWD, NAGK, KIF3A, OLA1, RCOR1, LYPLA1, MKS1, PLPP5, CMIP, DCTN3, CDH13, MAPK14, MAP1LC3B, RFC1, MORN1, PSMD1, CLSTN1, RIBC2, MACROH2A1, UBE2W, FBL, CORO1C, LRP11, UBN2,
STK35, MTHFD2, KIT, BIRC2, CNDP2, MBIP, RBM42, SNRPD2, LSS, MTBP, HIP1, ZNF638, ZNF546, MARF1, KCNIP1, DMC1, NPRL2, PARPBP, RPS16, AATF, PAK4, NFIC, G3BP2, RAB18, KLF5,
TMEM33, GTF2F1, DSTYK, PPWD1, TTC14, TRNAU1AP, FPGS, ABTB3, SSR4, NOL9, GDAP2, TMEM41B, NUP88, SSR1, SS18L1, C19orf53, SNHG9, CHCHD6, SKA2, IMP3, TPK1, PAQR9, ATP6V0A1, FAM81A, NANS,
DNAJB9, CAPN8, SHC2, ABCG2, DNAJC27, LYAR, SRRD, EMSY, ILF2, MTF1, TXNL4B, RFC4, TPM2, VPS13B, COPS7A, POMP, PPP1R15B, PDE3B, PCBP3, TMEM59L, ANGEL2, NPAS3, KDM6B, ORC5, HEXB,
GMEB2, RABGGTB, MAGI3, SH3GL2, LENG9, PRRC2C, APBA2, CPSF1, AHI1, SPESP1, NRBF2, LYN, XPR1, SMG6, HNRNPUL1, USP1, TSPAN3, ZBTB2, MICU2, DNLZ, SNX21, DENND4C, ELMO2, XRN2, HAPLN2,
DISP3, ATP1A3, PRIMPOL, DDOST, MAP1LC3A, DYRK2, NCAPG, TDRD3, AMN1, DCUN1D1, NOP53, RTN4, ANGEL1, CAPZB, ZFAND5, ANAPC4, GCLM, IRAK3, R3HCC1L, USP19, CDIP1, SDHC, RAB1A, MAPK9, ENAH,
TNNI3, BACH1, PITPNM1, KIZ, ZBED3, TSLIG2, YWHAQ, HIPK3, STEAP2, LLGL2, LAPTM4B, KAT6A, NLN, ATE1, STK16, BCS1L, CCT6B, CELF3, PGP, MAPRE2, WDR74, RRM2, LEMD3, TIMMDC1, POFUT2,
FGD6, POT1, DOK5, SHISA6, CMTM6, QSOX2, KLF9, CDK9, XPNPEP1, RELA, MLH1, RPS29, YIPF4, CNOT10, EIF5, DIS3L2, POLR1D, TUT1, GOT1, STK25, SH3GL1, EXOSC5, ZMYND11, APBB2, NUDT18,
RTN4RL1, IGSF3, CGGBP1, PREX1, CLSTN3, ACTR3, MKRN2, CCDC28A, AIF1, ZNF689, OLFM2, SAYSD1, SIL1, ZNF219, LYRM4, ACRBP, TRHDE, SESN1, BRPF1, RETREG2, SLC7A5, TRAK1, MAN1C1, CLPX, TRIM37,
SLC16A1, DBNL, RNMT, CCSER2, RSPRY1, SUOX, SSC4D, CDC37L1, CARM1, HMGB4, RRP7A, DCTPP1, GFRA4, ADAM10, ARFGEF3, MAML1, RPN2, SDF2L1, KANSL1L, FOXC1, YTHDC1, OPTN, DOCK7, MTMR3, VEZF1,
AGPAT2, ANTXRL, DNAJC21, C22orf23, TUBB4B, CKAP2L, PACRGL, PIAS2, CLASP2, RBFOX2, ZNF623, ARPC2, CXXC1, SEL1L, PDE7A, RNF19B, RIOK2, ARL4D, ODF2L, GIGYF2, LMX1A, RALA, DOK4, UBE2B, GTPBP10,
AP5S1, FBXO8, CCDC134, MRPL55, KPNA1, MIOS, NR2F2, STOX1, GPATCH2L, ZNF518A, SPCS2, PNPO, RCL1, BACC1, KBTBD6, ENSA, FKBP15, STRIP2, LGR6, DMXL2, ZBTB48, RPS6KB1, PHF1, PPOX, MMD,
UQCRQ, GATAD2A, HORMAD1, FUT8, HSF5, ZNF768, LPCAT1, AREG, HERC4, VKORC1L1, TDRD9, KLF3, MIF4GD, ATF7, ACTG1, APC, GCLC, CHRAC1, SLC16A7, DDHD1, ACTR8, ADAD1, YWHAG, TMED5, PNRC1,
NELFE, VAMP3, ARFGAP1, NHLRC1, RNPEPL1, TWNK, TTLL8, TUT4, PSMA3, ZFP91, TRIM71, RPL24, EGF, GMNN, CHMP2A, PLA2G10, POLN, ABHD3, DUSP7, MACF1, TCF7L2, ZNF24, BBS7, AAMP, NDRG4,
HDLBP, C2orf76, SENP5, SRRT, DYNC1LI1, UBXN7, VPS8, TPCN1, CNTROB, RAP2B, NAV2, MSI2, GRIK3, EIPR1, MSMO1, RIC8B, ZNF76, UBE2U, NARS1, CYTH3, LACTB2, TMEM17, EIF5B, KPNB1, TOLLIP,
RAB11FIP2, SNRPG, SPOP, CLSTN2, ARB2A, PNMA1, NPM1, BTG1, ZNF692, ACBD3, BRAT1, USP48, ZBTB41, SNHG3, TUBGCP3, SNX13, PPP4R1L, WDR48, IPO9, ALYREF, MSH4, LRRFIP2, SLC25A25, TATDN2, MATR3,
CCDC9, NPTX2, MIER2, D2HGDH, SPAG9, E2F7, COPS3, CFAP91, ARFGEF1, GGA1, NSUN3, JOSD2, TTC12, CASC3, CAMK2N2, RPL22, KCNQ1OT1, JAK2, KLHL24, RFNG, RB1, CDT1, PAPOLA, NSMCE2, TRRAP,
BCL3, DONSON, LRP6, GDPD1, BCAS2, MINDY4, RRN3, FKBP14, CDC14A, NUP58, UNC13B, MYCBP, AP3S2, SCAMP2, GSG1, NACA, POLDIP3, BLTP1, DENR, CISD2, TMEFF1, AGGF1, ZEB1, C11orf58, FAM50A,
CCNL1, PRR7, B9D2, SMARCAD1, B4GALT7, PHIP, INTS8, HNRNPK, USP14, ZCCHC7, CDK19, MAGOH, PIK3R4, DRAM1, HIC2, EXOSC8, RBBP7, AKT1S1, FRY, FBXL20, TCP11L2, SNRPC, GOLM2, DHCR24, DNAJA1,
SLC30A4, MASTL, BDH1, DGKD, PPFIBP1, EHMT1, HNRNPH3, HES3, COQ5, GPN3, DGAT1, CHGB, MNMIP1, MAPK8, OTUD7B, RPS6KA5, EBAG9, TSEN54, BAIAP2, ZFYVE16, XPC, NDUFA8, DDX59, HSPA4L, RHEB,
RASSF1, TRPM7, TRIM24, STMN1, PCED1A, NHP2, NAA60, FIGNL1, TMEM270, TTBK1, PSMD13, LIMK1, MCM9, MIGA2, TRIM42, TCP10L3, NRDC, TUBE1, ENY2, SCAMP1, TFG, ARL4C, MALSU1, RETREG3, RP2,
LRRC61, DNPEP, CSPP1, CYLD, STARD3NL, SAXO6, MTO1, STOX2, AZIN1, HADHA, KMT2B, TBL2, TCP1, MON2, XPA, MAP7, DUSP10, SALL3, SCCPDH, NECAP2, CANX, BRMS1L, TCOF1, SHQ1, SUMO3,
DUSP4, H1-7, RALY, NLK, HSPH1, TEX264, NTMT1, JPH1, GRIP1, ZDHHC20, ROCK2, FAM124B, CALM2, TMEM201, MED25, U2AF1, OCIAD1, EHD4, SEH1L, ARHGAP29, FIP1L1, SLC39A1, KDM2B, CDKN2C, KRIT1,
SNTB2, HNRNPL, FAM220A, P2RX4, SRF, ZC3H7A, ADCY9, MCOLN1, RBM46, CPSF2, VPS18, TLE4, DZIP3, MFSD6L, MAU2, AKAP8L, IBA57, UBE2Q2, ZNRF2, REEP5, NFKBIB, NPTXR, CPSF6, VCL, HHIPL1,
SAMD4A, TEN1, B4GALT3, AP2B1, LEKR1, MPZL1, CENATAC, TCAIM, NDUFAF8, STAT3, CCHCR1, CASP8AP2, TCERG1, CCDC177, PRKACB, ATP1A1, RFT1, ACBD4, CCNF, PPP3CA, SPAG4, REV3L, CLDND1, GTSF1L, PARP11,
COQ10A, EIF3B, FAM114A2, GRPEL2, CAMTA2, ZBTB7C, ITSN1, IDI1, PIP4K2B, DDRGK1, ATP11B, BCAR1, RPP14, LDAF1, FAM91A1, SETD6, GRHL2, SEZ6L, DNAJB5, PROSER1, RPE, PSMG1, NPC2, IPO7, SOS1,
NDUFAF2, RNF168, SLC61A1, KIFBP, ZNF397, COMP, DORIP1, UBE4B, PLEKHM2, CRELD2, DENND3, GPRASP1, DDIAS, ACER2, MRPL17, STX2, HOXC10, ZNF169, NKIRAS1, YIPF5, SKIL, RBL1, PSMC3, BTBD18, KDM4D,
WDSUB1, ZWILCH, CCDC59, TMEM106C, SIRT1, LHX2, CNEP1R1, HIGD2A, ZSCAN21, GAN, ODF2, SBK1, ZNF32, ADK, H1-9P, TMEM9B, TMEM256, N4BP2L2, HNRNPA2B1, LSM11, SMIM12, POGZ, CISD1, COX6A1, FAM174C,
SHLD2, MAPK8IP3, PPAN, EIF3E, COQ7, FKBP2, DAZAP2, RNF169, SLC39A11, VAMP2, TSPAN5, POP4, CCDC88C, MAP1A, TP53I13, ZNF280D, SSU72, METTL2A, DDX27, DLGAP4, SGCB, IQCC, CSRNP2, ALG1, ZDHHC17,
NOP56, AP1G1, MRPS30, SAMD4B, SERINC5, NR4A2, TMED9, YBX2, WDR41, FASTKD4, GPATCH11, PRPF3, ACAD10, ACTR6, BRD3, IKBIP, WTAP, NHLRC2, MGME1, RANBP2, RPF2, SUV39H2, ZNF707, TICRR, RRS1,
ZBTB14, USP12, CEP55, RPUSD2, PIH1D1, PSMD5, HHIP, NKX2-3, PPP4R2, ABCC10, PATZ1, ZRSR2P1, TRAIP, ATG16L2, ZFP64, UVSSA, TIPIN, CD2AP, TMEM87B, MKNK2, FBXW5, C5orf24, PAXBP1, FKBP5, CHD4,
UBXN1, TADA1, NPPC, TULP2, C2orf42, ATP6V1C1, KLB, GPR180, MUM1, TP53INP2, RNF24, ATG9B, BRCA1, GTF2IRD2, COLGALT1, ZBTB21, TMEM107, ARPC3, ARHGAP39, MAPK3, RPGRIP1L, BABAM2, TAPT1, FAM78A, SPAG7,
CNR1, TENT2, PELP1, DUSP5, HEXD, DUSP23, KCTD13, TEDC1, INTS15, PLXNA2, USP15, DRC8, PCNX1, DNAJB3P, SRD5A1, NUDCD2, CRELD1, LZTS3, L3MBTL3, GNAQ, CEP126, NCAPG2, TEX26, TRA2B, KLHL22,
LGTN, LDHA, PCBP1, BICDL1, DCAF5, SUZ12, ZNF800, UGDH, SAP30, SLCO6A1, KLF16, NMNAT3, CLCN3, LOC102723545, GINS2, PDCL3, C5orf15, PLEKHF2, TFDP1, TIPARP, XRCC3, FBXO42, GPR160, ANKRD53, RAB1B,
SDHAF1, DOHH, LATS2, YWHAH, ID4, MAP1S, RASA2, RPL34, EFL1, GAB2, GAPVD1, INTS6, PC, RAB28, CARNMT1, RPS6KC1, ANKRD37, PHC2, UBALD1, CTU2, STX17, RNF103, B4GALNT4, NUCLEOLIN, AHDC1,
TRIM39, RTF1, ZNF292, ZBTB46, MON1B, CWC25, BAZ1A, ADRA1D, UCK2, PIN1, MESD, PGRMC2, ZNF451, SECISBP2, HAUS4, PDIA3, RMDN3, SPAG5, MAPK6, ACVR2A, CDK11B, TFIP11, GALNT1, AJUBA, GRPEL1,
ZBTB44, STK40, GNAI3, HMGXB4, TMEM70, ASPDH, ACLY, CCNO, EPB41L3, CTNNB1, RNF144A, ARMC8, KIF3B, HDGF, HEXIM2, SLC44A1, KEAP1, SWSAP1, PCGF1, HLF, RUSC2, C5orf34, LDLRAP1, DVL2, STRN4,
TRAF4, NUBPL, DCP2, MEF2A, CDCA4, KIF18A, IFT172, HS2ST1, PRPF8, SELENOI, RPL10A, YBX3, ANKS3, UBTF, CADM1, SNAPC1, VMP1, MNT, PITPNA, YPEL3, RFC2, CLPB, PUM1, KCNJ9, NAT14,
PPFIA1, KPNA3, PSMG4, SMARCD1, PRDM4, FBXO17, HUWE1, TMF1, AKAP9, MLLT10, LMTK3, SREBF2, MRPL38, TPM4, GLRX2, CDADC1, SLC35C1, DGUOK, FKBP8, ZNF511, DSTN, RPL29, PKD2, GNL2, TNKS2,
DDX55, NRIP3, APBA1, HAGH, TECPR1, DLEU2, ESRRA, ABHD12, RIOX1, SERINC1, NOL4, PLEKHF1, ASB1, DNAJA2, NSD3, CDK12, SETBP1, DNM1, ZBTB9, DGCR8, DDX21, ARL8B, TYW5, AHCYL1, PCGF3,
TRAFD1, TMEM167B, NAPG, PTPN2, LAMTOR1, RPL14, ZNF687, IFT25, POFUT4, CPAP, YTHDF3, HACE1, TCF12, FRMD5, CHD9, IMMP1L, CYB5R4, VWA3A, XAB2, RPL27, NTN5, MICOS10, INTS10, TOGARAM2, FAM131A,
LRGUK, DNAJB4, MAFK, SH3BP5, ELFN2, LRIF1, GLS, HDIP1, DIABLO, MTTP, SYMPK, MAX, HOMER1, SMCHD1, TNS1, RASAL2, SIMC1, MAP3K9, SNX14, AMZ1, VAC14, PTP4A1, ALKBH5, RADIL, DTYMK

Link: http://www.ncbi.nlm.nih.gov/gene/1390
